# Breast_Barry10_52genes

Organism: Homo sapiens
Source: GeneSigDB
Tissue: Breast
Study organism: Human
Platform: affy_U133Plus2
Source paper: PMID 20368555, TS-31

Adriamycin Chemosensitivity Signature Gene List

Genes (52):
AC133561.1, BIK, CALU, CLDN3, CYP27A1, DLG3, EPCAM, EZR, FBXO7, FKBP2, FLNB, GAS1, GCHFR, GPM6B, GSN, ID1, JUP, KCNK1, KRT7, LCN2, LLGL2, MAD2L1BP, MEST, MISP, MITF,
MLANA, MMP17, NCK2, NRP2, PCDHGC5, PITPNM1, PKP2, PMP22, PODXL, PSAP, RAB40C, RAB4B, RNF144A, SASH1, SDCBP, SLC23A2, SNORA11, SSR4, ST3GAL6, STXBP1, SWAP70, TM7SF2, VAT1, ZCCHC24, ZEB2,
ZHX2, ZNF185
